Organism: Homo sapiens
Source: Enrichr library Jensen COMPARTMENTS
Set type: proteins located in a subcellular compartment
Resource: http://compartments.jensenlab.org/

Genes (641):
ACKR5, ADCY5, ADCY6, ADCYAP1, ADCYAP1R1, ADGRA1, ADGRA2, ADGRA3, ADGRB1, ADGRB2, ADGRB3, ADGRE2, ADGRE3, ADGRE5, ADGRF1, ADGRF4, ADGRF5, ADGRG1, ADGRG2, ADGRG3, ADGRG5, ADGRG6, ADGRL1, ADGRL2, ADGRL3,
ADGRV1, ADIPOQ, ADIPOR1, ADIPOR2, ADM, ADM2, ADO, ADORA2A, ADORA2B, ADORA3, ADRA1B, ADRA1D, ADRA2A, ADRA2B, ADRA2C, ADRB1, ADRB2, AGRP, AGTR1, AGTR2, AKT1, AMY2B, ANKRD13C, AP2A1, AP2A2,
AP2B1, AP2S1, APLN, APLNR, AQP2, ARF3, ARF6, ARHGEF1, ARHGEF25, ARHGEF28, ARRB1, ARRB2, ARRDC3, ATP12A, ATP4A, AVP, AVPR1A, AVPR1B, AVPR2, BBS5, BCL10, BDKRB1, BDKRB2, BRS3, C1QL1,
C1QL3, C1QL4, C3AR1, C5AR1, C5AR2, CALCA, CALCRL, CALM1, CALM2, CALM3, CANX, CARD10, CARD11, CARS1, CASR, CAV1, CAV3, CCDC88A, CCK, CCKAR, CCKBR, CCL19, CCL5, CCN1, CCR2,
CCR5, CCRL2, CD4, CD55, CELSR1, CELSR3, CFTR, CHIT1, CHRM2, CHRM3, CITED4, CMKLR1, CMKLR2, CNIH4, CNR1, CNR2, COXFA4L2, CRCP, CREB1, CRH, CRHR1, CRHR2, CTNNB1, CXADR, CXCL12,
CXCL8, CXCR1, CXCR2, CXCR3, CXCR4, CXCR5, CXCR6, CYSLTR1, CYSLTR2, DCT, DDHD1, DEPDC7, DGCR6, DGCR6L, DLG4, DNM1, DNM2, DOCK1, DOCK2, DRD1, DRD2, DRD3, DVL1, ECD, ECE1,
EDN1, EDN3, EDNRA, EDNRB, EEA1, EFR3A, EFR3B, EGF, ELMO1, ENPP2, EPB41L2, EPRS1, EPS15, ESR1, ESR2, EZR, F2R, F2RL1, F2RL2, F3, F5H6K3, FFAR1, FFAR2, FFAR3, FFAR4,
FLNA, FOS, FPR1, FPR2, FRMPD1, FSHR, FZD1, FZD2, FZD4, GABBR1, GABBR2, GAL, GALR1, GALR2, GALR3, GART, GAST, GCG, GCGR, GDPD5, GGT5, GHRHR, GHRL, GHSR, GIP,
GIPC1, GIPC2, GIPC3, GIPR, GLP1R, GLP2R, GLYATL2, GNA11, GNA15, GNAI3, GNAO1, GNAQ, GNAS, GNAT3, GNAZ, GNB5, GNG10, GNG13, GNRH1, GNRHR, GOLGA2, GOLPH3, GOPC, GP6, GPBAR1,
GPER1, GPHA2, GPHRB, GPR107, GPR108, GPR119, GPR12, GPR132, GPR135, GPR137, GPR137B, GPR143, GPR15, GPR151, GPR153, GPR155, GPR158, GPR161, GPR162, GPR17, GPR171, GPR174, GPR176, GPR179, GPR183,
GPR21, GPR26, GPR3, GPR32, GPR34, GPR35, GPR37, GPR37L1, GPR39, GPR4, GPR50, GPR52, GPR55, GPR6, GPR61, GPR65, GPR68, GPR84, GPR85, GPR87, GPRASP1, GPRASP2, GPRC5A, GPRC5D, GPRC6A,
GPRIN3, GPSM1, GRK2, GRK5, GRK6, GRM1, GRM2, GRM3, GRM4, GRM5, GRM6, GRM7, GRM8, GRP, GRPR, GSK3B, GTPBP4, HADHA, HADHB, HCAR2, HCRT, HCRTR1, HCRTR2, HDAC5, HDX,
HOMER1, HRH1, HTR1A, HTR2A, HTR2B, HTR2C, HTR4, HTR6, HTR7, IAPP, IL1B, INS, INSL3, IRF6, IRX2, ITPR1, ITPR3, KCNJ3, KCNJ9, KCNK10, KCNK16, KCNK4, KCTD8, KIF3A, KISS1,
KISS1R, KLHDC2, KLK5, KLRC3, KNG1, KRT24, LANCL1, LEP, LGALS13, LGR4, LGR5, LGR6, LHCGR, LHFPL5, LINC00523, LINC01210, LPAR1, LPAR2, LPAR3, LPAR4, LPAR5, LPAR6, LPP, LRP5, LTB4R,
LTB4R2, LY6G6F, MANEA, MAP2K7, MAPK10, MAPK3, MARK3, MC1R, MC2R, MC3R, MC4R, MC5R, MCHR1, MCHR2, MPIG6B, MRAP2, MRGPRD, MRGPRF, MRGPRX1, MRGPRX2, MSC, MTFR1, MTOR, MTUS1, MUC20,
MYC, NCDN, NDUFB1, NECAB2, NHERF1, NHERF2, NHLH2, NLRC4, NMB, NMBR, NMU, NMUR1, NMUR2, NOS3, NPBWR1, NPBWR2, NPFFR2, NPS, NPSR1, NPW, NPY, NPY1R, NPY2R, NR1H4, NR1I2,
NTS, NTSR1, NTSR2, ODR4, OPA1, OPCML, OPN4, OPRD1, OPRK1, OPRL1, OPRM1, OR10A4, OR10A5, OR1D2, OR2A4, OR51E1, OR51E2, OR5P2, OR5P3, OR6Q1, OR7A5, OR7C1, OR8B8, OR8D1, OR8D2,
OXT, OXTR, P2RY1, P2RY10, P2RY12, P2RY13, P2RY14, P2RY2, P2RY4, PALM2AKAP2, PAPSS1, PAQR3, PAQR6, PAQR9, PDC, PEBP1, PGA3, PGF, PGRMC1, PIK3CB, PIK3CG, PIK3R5, PIN4, PIP4K2A, PKD1,
PKD1L1, PKD1L2, PKD2, PKD2L1, PKD2L2, PKDREJ, PKLR, PLCB1, PLCB2, PLCB4, PLD1, PLEK, PLEKHH2, PNOC, POMC, PPARG, PRAF2, PREX1, PRKD1, PRKD2, PRKD3, PRLH, PRLHR, PROK2, PROKR1,
PROKR2, PRR16, PTAFR, PTCH1, PTEN, PTGDR2, PTGDS, PTGER1, PTGER3, PTGER4, PTGIR, PTGS2, PTH, PTH1R, PTH2, PTH2R, PTHLH, PXN, PYY, QRFP, QRFPR, RAB11A, RAB4A, RAB5A, RAB7A,
RAC2, RAMP1, RAMP2, RAMP3, RAP2B, RAPGEF3, RAPGEF4, RARRES2, RASD1, RASD2, RASGRF1, REEP1, REEP2, REEP6, REN, RGS10, RGS11, RGS14, RGS16, RGS17, RGS19, RGS2, RGS20, RGS21, RGS3,
RGS4, RGS5, RGS6, RGS7, RGS7BP, RGS8, RHBDD1, RHO, RHOA, RIC8A, RIC8B, RLN1, RLN3, RP11-435O5, RPIA, RSPO1, RSPO4, RTP1, RTP2, RTP4, RXFP1, RXFP2, RXFP3, S1PR1, S1PR2,
S1PR3, S1PR4, S1PR5, SAG, SCT, SCTR, SEC24C, SHANK2, SHH, SHPK, SLC29A1, SLC52A2, SLC60A1, SLC6A3, SNCAIP, SNX11, SNX13, SNX27, SORT1, SOST, SPATC1L, SPHK1, SPHK2, SPTB, SRC,
SST, SSTR1, SSTR2, SSTR3, SSTR4, SSTR5, STC1, STIM1, SUCLG1, SUCLG2, SUCNR1, TAAR1, TAC1, TACR1, TACR2, TACR3, TAF7L, TAS1R1, TAS1R2, TAS1R3, TAS2R1, TAS2R16, TAS2R4, TBXA2R, TCF15,
TENM2, TF, TFIP11, TJP1, TMED2, TMEM14C, TMPRSS11D, TMTC1, TNF, TRHR, TRIM33, TRPC1, TRPC3, TRPC4, TRPC4AP, TRPC6, TRPM5, TRPV1, TRPV4, TSHR, TULP3, TULP4, U2SURP, UFSP2, UNC13A,
UNC79, UNC80, USP4, UTS2R, VIP, VIPR1, VIPR2, VPS26A, VPS26B, VPS35, WDTC1, WFDC5, XK, YIF1B, ZDHHC1, ZDHHC3

Set: G-protein coupled receptor complex
